Relations of Homo sapiens SLC46A1 in curated interaction databases, through Pathway Commons

SLC46A1 interacts with EXO1 (BioGRID) [PMID 35271311]; PRKAG3 (BioGRID) [PMID 31900314]; SLC22A9 (IntAct/BioGRID) [PMID 28514442]; SLC39A4 (BioGRID) [PMID 26186194]; ZRANB1 (BioGRID) [PMID 35944360].